GO term: N-acetylglucosamine kinase activity
Species: Candida tropicalis MYA-3404
Database: Gene Ontology annotations
Description: Catalysis of the reaction: N-acetyl-D-glucosamine + ATP = N-acetyl-D-glucosamine 6-phosphate + ADP + H+.
Identifier: GO:0045127
Parent terms: is a carbohydrate kinase activity
Aspect: molecular function
Evidence codes: IEA electronic annotation

Genes annotated directly (1):
- HXK1 (hexokinase 1): enables, IEA
